Blood Endothelial Cells, spleen
Homo sapiens, Human Reference Atlas ASCT+B tables

Located in: Splenic Artery; Splenic Vein
Organ: spleen
References: https://doi.org/10.1007/s00418-007-0320-8; https://doi.org/10.1016/j.aanat.2019.05.004; https://doi.org/10.1182/bloodadvances.2017015073

Gene markers (3):
PECAM1+ CD34+ vWF+

Protein markers (3):
CD34+, CD141+, CD31+
